PID_INTEGRIN2_PATHWAY
Rattus norvegicus, MSigDB C2, Enrichment Map gene sets

Note: members projected from human orthologs

Genes (25):
- C3 (complement C3)
- Ccn1 (cellular communication network factor 1)
- Cd40lg (CD40 ligand)
- F10 (coagulation factor X)
- F11r (F11 receptor)
- Fcgr2a (Fc gamma receptor 2A)
- Fga (fibrinogen alpha chain)
- Fgb (fibrinogen beta chain)
- Fgg (fibrinogen gamma chain)
- Gp1ba (glycoprotein Ib platelet subunit alpha)
- Icam1 (intercellular adhesion molecule 1)
- Icam2 (intercellular adhesion molecule 2)
- Itgad (integrin subunit alpha D)
- Itgal (integrin subunit alpha L)
- Itgam (integrin subunit alpha M)
- Itgax (integrin subunit alpha X)
- Itgb2 (integrin subunit beta 2)
- Jam3 (junctional adhesion molecule 3)
- Kng2l1 (kininogen 2-like 1)
- Plat (plasminogen activator, tissue type)
- Plau (plasminogen activator, urokinase)
- Proc (protein C, inactivator of coagulation factors Va and VIIIa)
- Spon2 (spondin 2)
- Thy1 (Thy-1 cell surface antigen)
- Vcam1 (vascular cell adhesion molecule 1)
